# positive regulation of endoplasmic reticulum unfolded protein response

Organism: Xenopus laevis
Source: Gene Ontology annotations
Aspect: biological process
Evidence codes: ISS sequence or structural similarity

Any process that activates or increases the frequency, rate or extent of endoplasmic reticulum unfolded protein response.

Genes annotated directly (1):
- pik3r1.S (phosphoinositide-3-kinase regulatory subunit 1 S homeolog): acts upstream of or within, ISS

Identifier: GO:1900103
Synonyms: activation of ER unfolded protein response; activation of erUPR; positive regulation of ER unfolded protein response; positive regulation of erUPR; up regulation of endoplasmic reticulum unfolded protein response; up regulation of ER unfolded protein response
Parent terms: is a regulation of endoplasmic reticulum unfolded protein response; is a positive regulation of intracellular signal transduction; is a positive regulation of response to endoplasmic reticulum stress
Regulates: positively regulates endoplasmic reticulum unfolded protein response
